Organism: Homo sapiens
Source: miEAA, NPInter mature

microRNAs (5):
hsa-miR-34a-3p, hsa-miR-34c-5p, hsa-miR-449a, hsa-miR-449b-3p, hsa-miR-493-5p

microRNA set: AC009494.3
